Pathway Commons Protein-Protein Interactions
Organism: Homo sapiens
Source: Harmonizome
Protein-protein interactions from low-throughput or high-throughput studies aggregated by Pathway Commons from the following databases: Reactome, NCI Pathways, PhosphoSite, HumanCyc, HPRD, PANTHER, DIP, BioGRID, IntAct, BIND, Transfac, MiRTarBase, Drugbank, Recon X, Comparative Toxicogenomics Database, and KEGG

## TRIM48
tripartite motif containing 48.  (NCBI Entrez Gene Database, 79097)
Genes: UBC

## LRRC25
leucine rich repeat containing 25.  (NCBI Entrez Gene Database, 126364)
Genes: ACD

## ZNF641
zinc finger protein 641.  (NCBI Entrez Gene Database, 121274)
Genes: KDM1A, SQLE

## OMG
oligodendrocyte myelin glycoprotein.  (NCBI Entrez Gene Database, 4974)
Genes: RTN4R, RTN4RL1

## KRT37
keratin 37, type I. The protein encoded by this gene is a member of the keratin gene family. As a type I hair keratin, it is an acidic protein which heterodimerizes with type II keratins to form hair and nails. The type I hair keratins are clustered in a region of chromosome 17q12-q21 and have the same direction of transcription. [provided by RefSeq, Jul 2008] (NCBI Entrez Gene Database, 8688)
Genes: ELF3, EPS15, YWHAG

## ABHD4
abhydrolase domain containing 4.  (NCBI Entrez Gene Database, 63874)
Genes: CSNK2B, TK1, UBC

## SPIN2B
spindlin family, member 2B.  (NCBI Entrez Gene Database, 474343)
Genes: SUMO2, UBC

## CCDC39
coiled-coil domain containing 39. The protein encoded by this gene is involved in the motility of cilia and flagella. The encoded protein is essential for the assembly of dynein regulatory and inner dynein arm complexes, which regulate ciliary beat. Defects in this gene are a cause of primary ciliary dyskinesia type 14 (CILD14). [provided by RefSeq, Jul 2011] (NCBI Entrez Gene Database, 339829)
Genes: CUL3, SEM1

## CCDC36
coiled-coil domain containing 36.  (NCBI Entrez Gene Database, 339834)
Genes: ABI2, COX5B, DGCR6, HINFP, MVP, PRKAB2

## PIGG
phosphatidylinositol glycan anchor biosynthesis, class G.  (NCBI Entrez Gene Database, 54872)
Genes: APP, GLP1R, LGR4, PIGF, UBC

## ERICH2
glutamate-rich 2.  (NCBI Entrez Gene Database, 285141)
Genes: TNF

## LRRC28
leucine rich repeat containing 28.  (NCBI Entrez Gene Database, 123355)
Genes: UBC

## KCTD18
potassium channel tetramerization domain containing 18.  (NCBI Entrez Gene Database, 130535)
Genes: APP, COPS5, COPS6, CUL3, UBC

## ZNF784
zinc finger protein 784.  (NCBI Entrez Gene Database, 147808)
Genes: CSNK2B, MAPK8IP2, NRF1

## RNF151
ring finger protein 151.  (NCBI Entrez Gene Database, 146310)
Genes: APP, UBC, UBE2D2

## ZFP30
ZFP30 zinc finger protein.  (NCBI Entrez Gene Database, 22835)
Genes: NRF1

## VMP1
vacuole membrane protein 1.  (NCBI Entrez Gene Database, 81671)
Genes: ELAVL1, HGS, HNF4A, TJP1, UBC

## FAM178B
family with sequence similarity 178, member B.  (NCBI Entrez Gene Database, 51252)
Genes: LRSAM1, ZNF598

## DPH6
diphthamine biosynthesis 6.  (NCBI Entrez Gene Database, 89978)
Genes: HNF4A, NRF1, UBC

## OSER1
oxidative stress responsive serine-rich 1.  (NCBI Entrez Gene Database, 51526)
Genes: HNF4A, NRF1, UBC

## FAM134C
family with sequence similarity 134, member C.  (NCBI Entrez Gene Database, 162427)
Genes: ELAVL1, NRF1, UBC

## ZNF554
zinc finger protein 554.  (NCBI Entrez Gene Database, 115196)
Genes: COPS5, ELAVL1, NRF1, UBC

## CCDC172
coiled-coil domain containing 172.  (NCBI Entrez Gene Database, 374355)
Genes: KDM1A, PLEKHF2

## TMEM150C
transmembrane protein 150C.  (NCBI Entrez Gene Database, 441027)
Genes: UBC

## XCL2
chemokine (C motif) ligand 2.  (NCBI Entrez Gene Database, 6846)
Genes: XCR1

## MICAL2
microtubule associated monooxygenase, calponin and LIM domain containing 2.  (NCBI Entrez Gene Database, 9645)
Genes: UBC

## CTBS
chitobiase, di-N-acetyl-. Chitobiase is a lysosomal glycosidase involved in degradation of asparagine-linked oligosaccharides on glycoproteins (Aronson and Kuranda, 1989 [PubMed 2531691]).[supplied by OMIM, Nov 2010] (NCBI Entrez Gene Database, 1486)
Genes: ELAVL1, FNBP1

## IL36A
interleukin 36, alpha.  (NCBI Entrez Gene Database, 27179)
Genes: HNF1A

## PRSS56
protease, serine, 56. This gene encodes a protein that contains a peptidase S1 domain and possesses trypsin-like serine protease activity. The encoded protein may play a role in eye development, and mutations in this gene are a cause of autosomal recessive posterior microphthalmos. [provided by RefSeq, Dec 2011] (NCBI Entrez Gene Database, 646960)
Genes: UBC

## ACSM5
acyl-CoA synthetase medium-chain family member 5.  (NCBI Entrez Gene Database, 54988)
Genes: EP300

